microRNA set: spectrin
Species: Homo sapiens
Database: miEAA, miRPathDB GO Cellular component mature

microRNAs (2):
hsa-miR-331-3p, hsa-miR-34a-5p
